Organism: Homo sapiens
Source: miEAA, KEGG mature

microRNAs (823):
hsa-miR-4324, hsa-miR-4668-5p, hsa-miR-1207-3p, hsa-let-7c-3p, hsa-miR-4662a-3p, hsa-miR-3605-5p, hsa-miR-378a-3p, hsa-miR-30a-3p, hsa-miR-1268a, hsa-miR-4770, hsa-miR-6826-3p, hsa-miR-4999-5p, hsa-miR-4286, hsa-miR-6866-5p, hsa-miR-423-3p, hsa-miR-3135b, hsa-miR-4252, hsa-miR-218-5p, hsa-miR-6763-5p, hsa-miR-1976, hsa-miR-4707-3p, hsa-miR-18a-3p, hsa-miR-148a-3p, hsa-miR-4453, hsa-miR-4638-5p,
hsa-miR-6788-5p, hsa-miR-5006-5p, hsa-miR-25-3p, hsa-miR-646, hsa-miR-6884-5p, hsa-miR-376a-3p, hsa-miR-663a, hsa-miR-134-3p, hsa-miR-4423-3p, hsa-miR-3192-5p, hsa-miR-4723-3p, hsa-miR-4487, hsa-miR-1244, hsa-miR-4497, hsa-miR-944, hsa-miR-576-3p, hsa-miR-4639-3p, hsa-miR-221-3p, hsa-miR-4533, hsa-miR-490-5p, hsa-miR-6805-5p, hsa-miR-548ah-3p, hsa-miR-5590-3p, hsa-miR-486-5p, hsa-miR-454-5p,
hsa-miR-483-5p, hsa-miR-451a, hsa-miR-224-5p, hsa-miR-4789-3p, hsa-miR-4422, hsa-miR-1249-5p, hsa-miR-5589-5p, hsa-miR-6795-3p, hsa-miR-190b-5p, hsa-miR-381-3p, hsa-miR-3197, hsa-miR-668-3p, hsa-miR-1321, hsa-miR-155-3p, hsa-miR-520a-3p, hsa-miR-6818-3p, hsa-miR-5195-5p, hsa-miR-6873-3p, hsa-miR-361-5p, hsa-miR-6871-3p, hsa-miR-1234-3p, hsa-miR-6868-3p, hsa-miR-632, hsa-miR-937-5p, hsa-miR-6786-3p,
hsa-miR-654-3p, hsa-miR-3180-5p, hsa-miR-6791-3p, hsa-miR-4643, hsa-miR-24-3p, hsa-miR-892b, hsa-miR-8485, hsa-miR-5190, hsa-miR-6757-3p, hsa-miR-6848-3p, hsa-miR-206, hsa-miR-1281, hsa-miR-296-3p, hsa-miR-99a-5p, hsa-miR-6827-5p, hsa-miR-3936, hsa-miR-184, hsa-miR-760, hsa-miR-122b-3p, hsa-miR-23b-3p, hsa-miR-365a-3p, hsa-miR-512-3p, hsa-miR-5189-5p, hsa-miR-520h, hsa-miR-1910-3p,
hsa-miR-4761-5p, hsa-miR-3927-5p, hsa-miR-3978, hsa-miR-3155b, hsa-miR-3689a-3p, hsa-miR-548x-5p, hsa-miR-149-3p, hsa-miR-3666, hsa-miR-34b-5p, hsa-miR-1911-3p, hsa-miR-4436b-3p, hsa-miR-4293, hsa-miR-504-3p, hsa-miR-4472, hsa-miR-143-3p, hsa-miR-744-5p, hsa-miR-105-5p, hsa-miR-124-5p, hsa-miR-6129, hsa-miR-3919, hsa-miR-4731-5p, hsa-miR-29a-3p, hsa-miR-7973, hsa-miR-6807-5p, hsa-miR-6777-3p,
hsa-miR-6778-5p, hsa-miR-6734-3p, hsa-miR-877-5p, hsa-miR-1255a, hsa-miR-4701-5p, hsa-miR-31-5p, hsa-miR-4466, hsa-miR-4691-5p, hsa-miR-129-5p, hsa-miR-4284, hsa-miR-6851-5p, hsa-miR-3122, hsa-miR-4753-3p, hsa-miR-6769b-3p, hsa-miR-483-3p, hsa-miR-25-5p, hsa-miR-6808-3p, hsa-miR-5000-5p, hsa-miR-3612, hsa-miR-326, hsa-miR-7113-3p, hsa-miR-190a-5p, hsa-miR-6774-5p, hsa-miR-7111-5p, hsa-miR-505-3p,
hsa-miR-6895-3p, hsa-miR-520a-5p, hsa-miR-103a-3p, hsa-miR-6867-3p, hsa-miR-100-3p, hsa-miR-3667-3p, hsa-miR-183-5p, hsa-miR-671-5p, hsa-miR-585-3p, hsa-miR-6128, hsa-miR-3140-5p, hsa-miR-345-5p, hsa-miR-203a-3p, hsa-miR-642b-5p, hsa-miR-340-5p, hsa-miR-4781-3p, hsa-miR-4649-3p, hsa-miR-3199, hsa-miR-181b-2-3p, hsa-miR-4452, hsa-miR-4510, hsa-miR-1468-3p, hsa-miR-302b-3p, hsa-miR-513c-3p, hsa-miR-1183,
hsa-miR-33a-5p, hsa-miR-4632-5p, hsa-miR-320b, hsa-miR-28-5p, hsa-miR-4253, hsa-miR-4524b-5p, hsa-miR-4795-5p, hsa-miR-660-3p, hsa-miR-411-3p, hsa-miR-6808-5p, hsa-miR-3155a, hsa-miR-873-5p, hsa-miR-6130, hsa-miR-4803, hsa-miR-4424, hsa-miR-5787, hsa-miR-96-5p, hsa-miR-593-3p, hsa-miR-4257, hsa-miR-374a-3p, hsa-miR-4725-3p, hsa-miR-1273h-5p, hsa-miR-92a-2-5p, hsa-let-7g-5p, hsa-miR-375-3p,
hsa-miR-1305, hsa-miR-3689d, hsa-miR-384, hsa-miR-4675, hsa-miR-486-3p, hsa-miR-7162-3p, hsa-miR-4769-5p, hsa-miR-500a-3p, hsa-miR-4742-3p, hsa-miR-5698, hsa-miR-519d-5p, hsa-miR-4690-3p, hsa-miR-30d-5p, hsa-miR-148a-5p, hsa-miR-6858-3p, hsa-miR-4273, hsa-miR-4665-5p, hsa-miR-6499-3p, hsa-miR-3187-5p, hsa-miR-4659a-3p, hsa-miR-139-5p, hsa-miR-132-3p, hsa-miR-3614-3p, hsa-miR-383-3p, hsa-miR-766-3p,
hsa-miR-487b-3p, hsa-miR-5007-5p, hsa-miR-450a-2-3p, hsa-miR-4311, hsa-miR-106b-5p, hsa-miR-6847-3p, hsa-miR-6778-3p, hsa-miR-4435, hsa-miR-6504-3p, hsa-miR-922, hsa-miR-143-5p, hsa-miR-519b-3p, hsa-miR-7156-5p, hsa-miR-4695-3p, hsa-miR-939-5p, hsa-miR-376c-3p, hsa-miR-648, hsa-miR-642a-5p, hsa-miR-200c-3p, hsa-miR-484, hsa-miR-4711-3p, hsa-let-7f-2-3p, hsa-miR-6870-5p, hsa-miR-3157-3p, hsa-miR-5186,
hsa-miR-7111-3p, hsa-miR-548c-3p, hsa-miR-449c-5p, hsa-miR-514a-5p, hsa-miR-6779-5p, hsa-miR-6838-5p, hsa-miR-4279, hsa-miR-890, hsa-miR-302d-3p, hsa-miR-576-5p, hsa-miR-122-5p, hsa-miR-6787-3p, hsa-miR-6843-3p, hsa-miR-584-5p, hsa-miR-513a-3p, hsa-miR-3160-5p, hsa-miR-4703-3p, hsa-miR-574-5p, hsa-miR-7977, hsa-miR-6780b-5p, hsa-miR-4689, hsa-miR-6817-3p, hsa-miR-449b-3p, hsa-miR-548x-3p, hsa-miR-3157-5p,
hsa-miR-1272, hsa-miR-7108-3p, hsa-miR-520c-3p, hsa-miR-4420, hsa-miR-7106-5p, hsa-miR-499a-3p, hsa-miR-1-3p, hsa-miR-4718, hsa-miR-448, hsa-miR-6836-5p, hsa-miR-371b-5p, hsa-miR-424-5p, hsa-miR-4723-5p, hsa-miR-650, hsa-miR-6503-5p, hsa-miR-6514-3p, hsa-miR-887-5p, hsa-miR-130b-3p, hsa-miR-539-5p, hsa-miR-125a-3p, hsa-miR-7151-3p, hsa-miR-3183, hsa-miR-6812-3p, hsa-miR-6088, hsa-miR-30d-3p,
hsa-miR-548am-3p, hsa-miR-128-3p, hsa-miR-429, hsa-miR-675-5p, hsa-miR-4318, hsa-miR-4724-5p, hsa-miR-20a-5p, hsa-miR-924, hsa-miR-892c-3p, hsa-miR-6828-5p, hsa-miR-2467-3p, hsa-miR-4716-5p, hsa-miR-6133, hsa-miR-16-5p, hsa-miR-433-3p, hsa-miR-4763-3p, hsa-miR-4779, hsa-miR-421, hsa-miR-4746-3p, hsa-miR-193a-3p, hsa-miR-548ah-5p, hsa-miR-30c-1-3p, hsa-miR-135a-5p, hsa-miR-186-3p, hsa-miR-10a-3p,
hsa-miR-5196-3p, hsa-miR-4486, hsa-miR-525-5p, hsa-miR-216b-5p, hsa-miR-214-5p, hsa-miR-154-3p, hsa-miR-6132, hsa-miR-142-3p, hsa-miR-196b-5p, hsa-miR-3130-5p, hsa-miR-18b-5p, hsa-miR-4634, hsa-miR-30c-2-3p, hsa-let-7e-5p, hsa-miR-6766-5p, hsa-miR-130b-5p, hsa-miR-6765-5p, hsa-miR-7110-3p, hsa-miR-4421, hsa-miR-2682-5p, hsa-miR-6086, hsa-miR-4505, hsa-miR-181c-5p, hsa-miR-193b-3p, hsa-miR-613,
hsa-miR-4295, hsa-miR-301b-5p, hsa-miR-4722-5p, hsa-miR-6887-3p, hsa-miR-4736, hsa-miR-4715-3p, hsa-miR-3689b-3p, hsa-miR-98-5p, hsa-miR-4680-5p, hsa-miR-6741-3p, hsa-miR-146a-3p, hsa-miR-93-5p, hsa-miR-548aj-5p, hsa-miR-4455, hsa-miR-3616-5p, hsa-miR-625-5p, hsa-miR-498-5p, hsa-miR-5702, hsa-miR-4515, hsa-miR-450a-1-3p, hsa-miR-5703, hsa-miR-6829-3p, hsa-miR-4314, hsa-miR-1207-5p, hsa-miR-6846-3p,
hsa-miR-218-1-3p, hsa-miR-329-5p, hsa-miR-4793-5p, hsa-miR-6859-3p, hsa-miR-130a-3p, hsa-miR-6888-5p, hsa-miR-4654, hsa-miR-3689c, hsa-miR-7159-5p, hsa-miR-6516-5p, hsa-miR-6780a-5p, hsa-miR-3929, hsa-miR-133a-3p, hsa-miR-4646-5p, hsa-miR-3141, hsa-miR-100-5p, hsa-let-7b-5p, hsa-miR-302e, hsa-miR-1225-5p, hsa-miR-422a, hsa-miR-4469, hsa-miR-4524a-3p, hsa-miR-877-3p, hsa-miR-19a-3p, hsa-miR-6893-5p,
hsa-miR-1537-5p, hsa-miR-1250-5p, hsa-miR-1296-5p, hsa-miR-1255b-5p, hsa-miR-3682-5p, hsa-miR-5010-3p, hsa-miR-4516, hsa-miR-494-3p, hsa-miR-3606-3p, hsa-miR-6845-3p, hsa-miR-181b-3p, hsa-miR-1307-3p, hsa-miR-7-5p, hsa-miR-301a-3p, hsa-miR-3924, hsa-miR-8068, hsa-miR-20b-5p, hsa-miR-6811-3p, hsa-miR-6506-5p, hsa-miR-493-5p, hsa-miR-564, hsa-miR-6789-3p, hsa-miR-6792-3p, hsa-miR-4796-3p, hsa-miR-4692,
hsa-miR-4527, hsa-miR-6134, hsa-miR-3916, hsa-miR-6743-5p, hsa-miR-7847-3p, hsa-miR-6732-3p, hsa-miR-371b-3p, hsa-miR-4756-3p, hsa-miR-302a-5p, hsa-miR-6074, hsa-miR-4277, hsa-miR-6849-3p, hsa-miR-26a-5p, hsa-miR-6515-5p, hsa-miR-6785-5p, hsa-miR-4514, hsa-miR-4691-3p, hsa-miR-214-3p, hsa-miR-320a-3p, hsa-miR-6799-5p, hsa-miR-4708-5p, hsa-miR-452-5p, hsa-miR-6720-5p, hsa-miR-4710, hsa-miR-939-3p,
hsa-miR-6756-5p, hsa-miR-329-3p, hsa-miR-1248, hsa-miR-150-5p, hsa-miR-588, hsa-miR-18b-3p, hsa-miR-3191-5p, hsa-miR-4666b, hsa-miR-4639-5p, hsa-miR-4288, hsa-miR-4778-3p, hsa-miR-3658, hsa-miR-5003-5p, hsa-miR-17-5p, hsa-miR-192-5p, hsa-miR-4789-5p, hsa-miR-6127, hsa-miR-6859-5p, hsa-miR-1343-3p, hsa-miR-511-3p, hsa-miR-1261, hsa-miR-548j-3p, hsa-miR-4301, hsa-miR-526b-3p, hsa-miR-4682,
hsa-miR-6079, hsa-miR-4653-5p, hsa-miR-190a-3p, hsa-miR-3662, hsa-miR-17-3p, hsa-miR-628-5p, hsa-miR-152-3p, hsa-miR-3150a-3p, hsa-miR-301b-3p, hsa-miR-488-5p, hsa-miR-423-5p, hsa-miR-15b-5p, hsa-miR-3120-3p, hsa-miR-185-5p, hsa-let-7a-5p, hsa-miR-3125, hsa-miR-27a-3p, hsa-miR-520e-3p, hsa-miR-204-3p, hsa-miR-3622b-3p, hsa-miR-1228-3p, hsa-miR-155-5p, hsa-miR-211-3p, hsa-miR-3148, hsa-miR-550a-3p,
hsa-miR-6858-5p, hsa-miR-503-5p, hsa-miR-193a-5p, hsa-miR-4522, hsa-miR-4738-5p, hsa-miR-4477a, hsa-miR-6853-5p, hsa-miR-4271, hsa-miR-4302, hsa-miR-186-5p, hsa-miR-1245b-3p, hsa-miR-548i, hsa-miR-1252-5p, hsa-miR-197-3p, hsa-miR-4676-3p, hsa-miR-6810-5p, hsa-miR-6735-5p, hsa-miR-1470, hsa-miR-941, hsa-miR-377-5p, hsa-miR-6831-5p, hsa-miR-5699-3p, hsa-miR-196a-3p, hsa-miR-4447, hsa-miR-29b-3p,
hsa-miR-300, hsa-miR-3926, hsa-miR-6809-3p, hsa-miR-6771-3p, hsa-miR-6753-5p, hsa-miR-3921, hsa-miR-3065-5p, hsa-miR-3121-5p, hsa-miR-4725-5p, hsa-miR-935, hsa-miR-4287, hsa-miR-1200, hsa-miR-373-3p, hsa-miR-148b-3p, hsa-miR-548aq-3p, hsa-miR-466, hsa-miR-5685, hsa-miR-567, hsa-miR-513a-5p, hsa-miR-32-5p, hsa-miR-199a-3p, hsa-miR-485-5p, hsa-miR-2110, hsa-miR-4786-5p, hsa-miR-6783-3p,
hsa-miR-3650, hsa-miR-3609, hsa-miR-6870-3p, hsa-miR-3652, hsa-miR-4641, hsa-miR-5193, hsa-miR-542-3p, hsa-miR-656-3p, hsa-miR-3150b-3p, hsa-miR-18a-5p, hsa-miR-302c-3p, hsa-miR-1275, hsa-miR-5010-5p, hsa-miR-651-3p, hsa-miR-942-5p, hsa-miR-4482-5p, hsa-miR-3124-3p, hsa-miR-1908-5p, hsa-miR-552-3p, hsa-miR-520g-3p, hsa-miR-7157-5p, hsa-miR-543, hsa-miR-6085, hsa-miR-3622a-3p, hsa-miR-6513-5p,
hsa-miR-4761-3p, hsa-miR-3927-3p, hsa-miR-6881-3p, hsa-miR-7106-3p, hsa-miR-4777-3p, hsa-miR-520d-3p, hsa-miR-1233-5p, hsa-miR-6721-5p, hsa-miR-367-3p, hsa-miR-5683, hsa-miR-7843-5p, hsa-miR-519d-3p, hsa-miR-299-3p, hsa-miR-30a-5p, hsa-miR-4714-3p, hsa-miR-4670-5p, hsa-miR-940, hsa-miR-544b, hsa-miR-6813-5p, hsa-miR-4478, hsa-miR-3685, hsa-miR-548ae-3p, hsa-miR-30c-5p, hsa-miR-5695, hsa-miR-301a-5p,
hsa-miR-627-3p, hsa-miR-4741, hsa-miR-8052, hsa-miR-6833-3p, hsa-miR-6727-3p, hsa-miR-6507-5p, hsa-miR-1827, hsa-miR-596, hsa-miR-619-5p, hsa-miR-181a-2-3p, hsa-miR-6842-3p, hsa-miR-548aw, hsa-miR-4685-3p, hsa-miR-101-3p, hsa-miR-6797-5p, hsa-miR-6787-5p, hsa-miR-603, hsa-miR-1277-5p, hsa-miR-4667-3p, hsa-miR-6894-5p, hsa-miR-573, hsa-miR-93-3p, hsa-miR-5682, hsa-miR-365a-5p, hsa-miR-891a-3p,
hsa-miR-5692a, hsa-miR-6879-5p, hsa-miR-4438, hsa-miR-6844, hsa-miR-647, hsa-miR-4433a-3p, hsa-miR-6512-3p, hsa-miR-6511a-5p, hsa-miR-125a-5p, hsa-miR-21-3p, hsa-miR-4538, hsa-miR-515-5p, hsa-miR-4698, hsa-miR-27b-5p, hsa-miR-2115-5p, hsa-miR-6869-5p, hsa-miR-331-3p, hsa-miR-6823-5p, hsa-miR-4728-5p, hsa-miR-6860, hsa-miR-2117, hsa-miR-195-5p, hsa-miR-92b-3p, hsa-miR-4709-5p, hsa-miR-4430,
hsa-miR-4659b-3p, hsa-miR-544a, hsa-miR-7843-3p, hsa-miR-3614-5p, hsa-miR-3190-5p, hsa-miR-339-5p, hsa-miR-6883-5p, hsa-miR-19b-3p, hsa-miR-6840-3p, hsa-miR-3941, hsa-miR-1197, hsa-miR-8077, hsa-miR-4261, hsa-miR-6742-3p, hsa-miR-4680-3p, hsa-miR-365b-5p, hsa-miR-455-3p, hsa-miR-6739-3p, hsa-miR-6878-5p, hsa-miR-6780a-3p, hsa-miR-4756-5p, hsa-miR-106a-5p, hsa-miR-6867-5p, hsa-miR-3175, hsa-miR-145-5p,
hsa-miR-582-5p, hsa-miR-346, hsa-miR-558, hsa-miR-330-5p, hsa-miR-570-3p, hsa-miR-6847-5p, hsa-miR-622, hsa-miR-6888-3p, hsa-miR-1322, hsa-miR-513b-3p, hsa-miR-335-5p, hsa-miR-6084, hsa-miR-3187-3p, hsa-miR-519a-3p, hsa-miR-4310, hsa-miR-1268b, hsa-miR-6716-5p, hsa-miR-133b, hsa-miR-6830-5p, hsa-miR-7160-5p, hsa-miR-5011-5p, hsa-miR-302a-3p, hsa-miR-297, hsa-miR-562, hsa-miR-142-5p,
hsa-miR-4688, hsa-miR-372-3p, hsa-miR-4755-3p, hsa-miR-1185-1-3p, hsa-miR-30b-3p, hsa-miR-519e-5p, hsa-miR-4648, hsa-miR-1299, hsa-miR-4786-3p, hsa-miR-4524b-3p, hsa-miR-1343-5p, hsa-miR-125b-5p, hsa-miR-5581-5p, hsa-miR-26b-5p, hsa-miR-3913-5p, hsa-miR-6883-3p, hsa-miR-4768-5p, hsa-miR-4695-5p, hsa-miR-3120-5p, hsa-miR-379-3p, hsa-miR-323a-5p, hsa-miR-4480, hsa-miR-548aj-3p, hsa-miR-92a-3p, hsa-miR-6880-5p,
hsa-miR-200b-3p, hsa-miR-6821-5p, hsa-miR-6885-3p, hsa-miR-3171, hsa-miR-124-3p, hsa-miR-612, hsa-miR-4524a-5p, hsa-miR-1295b-5p, hsa-miR-3942-3p, hsa-miR-345-3p, hsa-miR-126-3p, hsa-miR-520b-3p, hsa-miR-6773-3p, hsa-miR-4784, hsa-miR-519c-3p, hsa-miR-769-5p, hsa-miR-6832-5p, hsa-miR-1185-2-3p, hsa-miR-23a-3p, hsa-miR-6862-5p, hsa-miR-223-5p, hsa-miR-328-5p, hsa-miR-548f-5p, hsa-miR-3646, hsa-miR-412-3p,
hsa-miR-107, hsa-miR-6857-5p, hsa-miR-497-5p, hsa-miR-629-3p, hsa-miR-548g-5p, hsa-miR-29c-3p, hsa-miR-1202, hsa-miR-5009-3p, hsa-miR-432-5p, hsa-miR-6852-5p, hsa-miR-185-3p, hsa-miR-487a-3p, hsa-miR-21-5p, hsa-miR-144-3p, hsa-miR-4328, hsa-miR-34b-3p, hsa-miR-3925-3p, hsa-miR-34a-5p, hsa-miR-5580-3p, hsa-miR-548au-3p, hsa-miR-4722-3p, hsa-miR-1285-3p, hsa-miR-5582-3p, hsa-miR-4297, hsa-miR-4434,
hsa-miR-199a-5p, hsa-miR-5571-5p, hsa-miR-7154-5p, hsa-miR-217-5p, hsa-miR-134-5p, hsa-miR-4739, hsa-miR-181a-5p, hsa-miR-665, hsa-miR-7856-5p, hsa-miR-6835-3p, hsa-miR-548s, hsa-miR-875-3p, hsa-miR-7107-5p, hsa-miR-4537, hsa-miR-363-3p, hsa-miR-5591-3p, hsa-miR-196a-5p, hsa-miR-499b-3p, hsa-miR-4317, hsa-miR-6765-3p, hsa-miR-658, hsa-miR-454-3p, hsa-miR-30e-3p, hsa-miR-1912-3p, hsa-miR-10b-5p,
hsa-miR-4525, hsa-miR-655-5p, hsa-miR-6747-3p, hsa-miR-7855-5p, hsa-let-7i-5p, hsa-miR-15a-5p, hsa-miR-4768-3p, hsa-miR-657, hsa-miR-3160-3p, hsa-miR-3972, hsa-miR-362-3p, hsa-miR-6875-3p, hsa-miR-6516-3p, hsa-miR-365b-3p, hsa-miR-455-5p, hsa-miR-411-5p, hsa-miR-9-3p, hsa-miR-3202, hsa-miR-618, hsa-miR-5693, hsa-miR-6728-3p, hsa-miR-4652-5p, hsa-miR-10a-5p

microRNA set: Aldosterone-regulated sodium reabsorption
